Relations of Homo sapiens RPLP0 in curated interaction databases, through Pathway Commons (part 1 of 2)

RPLP0 interacts with AAR2 (BioGRID) [PMID 28515276]; AARS1 (HPRD) [PMID 16263121]; AATF (BioGRID) [PMID 33961781]; ABCC6 (BioGRID) [PMID 29704455]; ABT1 (BioGRID) [PMID 33961781]; ACE2 (BioGRID) [PMID 36057605]; ACOX1 (BioGRID) [PMID 26186194]; ACTB (IntAct/BioGRID) [PMID 15047060, 35831314]; ACTC1 (BioGRID) [PMID 30890647]; ACTG1 (HPRD) [PMID 16263121]; ACTN1 (HPRD) [PMID 16263121]; ACTN4 (BioGRID) [PMID 35831314]; ADARB1 (BioGRID) [PMID 33961781]; AGO1 (IntAct) [PMID 17932509]; AGO2 (IntAct) [PMID 17932509]; AGR2 (BioGRID) [PMID 30575818]; AHCY (IntAct) [PMID 28877994]; AIMP1 (BioGRID) [PMID 22863883]; AIMP2 (BioGRID) [PMID 35546148]; AKAP17A (BioGRID) [PMID 33961781]; ALDOA (HPRD) [PMID 16263121]; ANKRD55 (BioGRID) [PMID 31620119]; ANLN (BioGRID) [PMID 31586073]; ANXA1 (IntAct) [PMID 15047060, 23754495]; ANXA2 (IntAct) [PMID 15047060].
RPLP0 interacts with ANXA6 (IntAct) [PMID 15047060]; API5 (BioGRID) [PMID 27684187]; APP (IntAct/BioGRID) [PMID 25959826]; ARAF (BioGRID) [PMID 29777862]; ARIH2 (BioGRID) [PMID 31253590]; ARRB2 (IntAct/BioGRID) [PMID 17620599]; ATG13 (BioGRID) [PMID 35271311]; ATG4B (BioGRID) [PMID 35271311]; ATP5F1A (IntAct) [PMID 15047060]; ATXN3 (BioGRID) [PMID 29111377]; AURKA (BioGRID) [PMID 23443559]; AURKB (BioGRID) [PMID 31586073]; BAG1 (BioGRID) [PMID 34428256]; BAP1 (BioGRID) [PMID 35446349]; BBX (BioGRID) [PMID 33961781]; BHLHA15 (IntAct/BioGRID) [PMID 28514442, 33961781]; BIRC3 (BioGRID) [PMID 30948266]; BMI1 (IntAct/BioGRID) [PMID 34316702]; BMP4 (BioGRID) [PMID 27684187]; BMS1 (BioGRID) [PMID 33961781]; BOP1 (BioGRID) [PMID 33961781]; BRD4 (BioGRID) [PMID 31239290]; BRD7 (BioGRID) [PMID 30940648]; BRIX1 (BioGRID) [PMID 33961781]; BTF3 (BioGRID) [PMID 33644029].
RPLP0 interacts with BTRC (BioGRID) [PMID 36199071]; BUD13 (BioGRID) [PMID 33961781]; C11orf58 (BioGRID) [PMID 35831314]; C1QBP (IntAct) [PMID 26184334]; C1orf35 (BioGRID) [PMID 33961781]; C7orf50 (BioGRID) [PMID 33961781]; C8orf33 (BioGRID) [PMID 33961781]; C9orf72 (IntAct) [PMID 29950492]; CALCOCO2 (BioGRID) [PMID 33545068]; CALD1 (BioGRID) [PMID 35271311]; CAND1 (IntAct/BioGRID) [PMID 21145461]; CAPRIN1 (BioGRID) [PMID 35271311]; CAPZB (BioGRID) [PMID 35271311]; CASC3 (BioGRID) [PMID 35831314]; CBX6 (BioGRID) [PMID 33961781]; CCDC137 (BioGRID) [PMID 33961781]; CCDC140 (BioGRID) [PMID 33961781]; CCDC8 (BioGRID) [PMID 24711643]; CCNDBP1 (IntAct/BioGRID) [PMID 17621266, 25416956, 26186194, 28514442, 33961781]; CCNF (BioGRID) [PMID 33729478, 36114006]; CD4 (IntAct/BioGRID) [PMID 15047060]; CD81 (BioGRID) [PMID 23463506]; CDC42 (IntAct/BioGRID) [PMID 31980649]; CDC5L (IntAct) [PMID 20467437]; CDC73 (BioGRID) [PMID 27462432].
RPLP0 interacts with CDK12 (BioGRID) [PMID 33961781]; CDK13 (BioGRID) [PMID 33961781]; CDK2 (BioGRID) [PMID 21319273]; CDK7 (BioGRID) [PMID 36042349]; CDK9 (BioGRID) [PMID 26209609]; CEBPZ (BioGRID) [PMID 33961781]; CENPI (BioGRID) [PMID 33961781]; CENPL (BioGRID) [PMID 33961781]; CENPN (BioGRID) [PMID 33961781]; CENPQ (BioGRID) [PMID 33961781]; CENPU (BioGRID) [PMID 33961781]; CENPV (BioGRID) [PMID 33961781]; CEP250 (BioGRID) [PMID 23443559]; CFTR (IntAct/BioGRID) [PMID 26618866, 29924966, 36012204]; CHD3 (BioGRID) [PMID 28977666]; CHD4 (BioGRID) [PMID 28977666]; CHERP (BioGRID) [PMID 33961781]; CHMP4B (BioGRID) [PMID 31586073]; CHMP4C (BioGRID) [PMID 31586073]; CIC (BioGRID) [PMID 29844126]; CIT (BioGRID) [PMID 31586073]; CNBP (IntAct/BioGRID) [PMID 28514442, 33961781]; COPS5 (IntAct/BioGRID) [PMID 21145461, 31950832]; CRB1 (IntAct) [PMID 26184334]; CSNK2A1 (IntAct/BioGRID) [PMID 22113938].
RPLP0 interacts with CTBP1 (IntAct) [PMID 31041561]; CTCF (BioGRID) [PMID 33961781, 35271311]; CTNNB1 (BioGRID) [PMID 27684187]; CTTN (IntAct) [PMID 28877994]; CUL1 (IntAct/BioGRID) [PMID 21145461]; CUL2 (IntAct/BioGRID) [PMID 21145461]; CUL3 (IntAct/BioGRID) [PMID 21145461, 35563538]; CUL4B (IntAct/BioGRID) [PMID 21145461]; CUL5 (IntAct/BioGRID) [PMID 21145461]; CUL7 (BioGRID) [PMID 24711643]; DARS1 (BioGRID) [PMID 22863883]; DBN1 (BioGRID) [PMID 22939629]; DCUN1D1 (IntAct/BioGRID) [PMID 21145461]; DDRGK1 (BioGRID) [PMID 32160526, 32807901]; DDX10 (BioGRID) [PMID 33961781]; DDX18 (BioGRID) [PMID 33961781]; DDX21 (BioGRID) [PMID 33961781]; DDX24 (BioGRID) [PMID 26344197, 33961781, 35864588]; DDX27 (BioGRID) [PMID 33961781]; DDX31 (BioGRID) [PMID 33961781]; DDX3X (IntAct) [PMID 15047060]; DDX5 (IntAct) [PMID 15047060]; DDX50 (BioGRID) [PMID 33961781]; DDX51 (BioGRID) [PMID 33961781]; DDX54 (BioGRID) [PMID 33961781].
RPLP0 interacts with DDX56 (BioGRID) [PMID 33961781]; DDX6 (IntAct/BioGRID) [PMID 26184334, 35271311]; DHRS2 (IntAct) [PMID 15047060]; DHX30 (BioGRID) [PMID 33961781]; DHX37 (BioGRID) [PMID 33961781]; DHX9 (IntAct/BioGRID) [PMID 26184334, 35831314]; DICER1 (BioGRID) [PMID 33961781]; DIS3L2 (BioGRID) [PMID 33961781]; DKC1 (BioGRID) [PMID 33961781]; DNAJA1 (BioGRID) [PMID 22863883]; DNAJB7 (BioGRID) [PMID 33957083]; DNAJC1 (BioGRID) [PMID 33957083]; DNAJC15 (BioGRID) [PMID 33957083]; DNAJC16 (BioGRID) [PMID 33957083]; DNAJC19 (BioGRID) [PMID 33957083]; DNAJC2 (BioGRID) [PMID 33957083, 35271311]; DNAJC21 (BioGRID) [PMID 33957083]; DNAJC25 (BioGRID) [PMID 33957083]; DNAJC8 (BioGRID) [PMID 33957083]; DRG1 (BioGRID) [PMID 33957083, 35271311]; DYRK2 (BioGRID) [PMID 19287380]; EBNA1BP2 (BioGRID/HPRD) [PMID 16169070, 33961781]; ECT2 (BioGRID) [PMID 31586073]; EDC3 (IntAct) [PMID 26184334]; EEF1A1 (BioGRID) [PMID 26344197].
RPLP0 interacts with EEF1B2 (IntAct) [PMID 15047060]; EEF1E1 (BioGRID) [PMID 22863883]; EEF2 (HPRD) [PMID 16263121]; EFTUD2 (BioGRID) [PMID 28515276]; EIF2AK2 (BioGRID) [PMID 12882984]; EIF2S1 (BioGRID) [PMID 22863883]; EIF2S3 (BioGRID) [PMID 35271311]; EIF3B (IntAct) [PMID 15047060]; EIF3C (IntAct) [PMID 15047060]; EIF3D (IntAct) [PMID 15047060]; EIF3E (IntAct/BioGRID) [PMID 15047060, 26496610]; EIF3H (HPRD) [PMID 16263121]; EIF3I (IntAct) [PMID 15047060]; EIF3K (IntAct) [PMID 15047060]; EIF3M (IntAct/HPRD) [PMID 15047060, 16263121]; EIF4A2 (IntAct) [PMID 15047060]; EIF4ENIF1 (IntAct) [PMID 26184334]; EIF5B (BioGRID) [PMID 26344197]; EIF6 (BioGRID) [PMID 26344197, 34079125]; EMC4 (BioGRID) [PMID 35271311]; EMC9 (BioGRID) [PMID 35271311]; ENO1 (IntAct) [PMID 15047060]; ENY2 (BioGRID) [PMID 35271311]; EPB41L4B (BioGRID) [PMID 33961781]; EPB41L5 (BioGRID) [PMID 33961781].
RPLP0 interacts with EPRS1 (BioGRID) [PMID 35831314]; ERG (BioGRID) [PMID 21575865, 24591637]; ESR1 (IntAct/BioGRID) [PMID 20308691, 21182203, 21182205, 25604459]; ESR2 (IntAct/BioGRID) [PMID 21182203]; EWSR1 (BioGRID) [PMID 24999758]; EXOSC8 (BioGRID) [PMID 34133714]; EZH2 (BioGRID) [PMID 36517590]; FAF1 (BioGRID) [PMID 28443643]; FAM111A (BioGRID) [PMID 33961781]; FANCD2 (BioGRID) [PMID 31180492]; FARSA (BioGRID) [PMID 22863883]; FARSB (IntAct/BioGRID) [PMID 15047060, 22863883]; FASN (HPRD) [PMID 16263121]; FBP1 (BioGRID) [PMID 32041737]; FBXW7 (BioGRID) [PMID 33658012]; FLNA (HPRD) [PMID 16263121]; FN1 (BioGRID) [PMID 19738201]; FOLR1 (BioGRID) [PMID 34185411]; FOXA1 (BioGRID) [PMID 27926873]; FTSJ3 (BioGRID) [PMID 33961781]; FUS (IntAct) [PMID 27460707]; FXR2 (IntAct/BioGRID) [PMID 26184334, 33961781]; FYTTD1 (BioGRID) [PMID 33961781]; FZR1 (BioGRID) [PMID 33306668]; G3BP1 (IntAct/BioGRID) [PMID 26184334, 34901782, 35271311].
RPLP0 interacts with G3BP2 (IntAct/BioGRID) [PMID 26184334, 35271311]; GABARAP (IntAct) [PMID 20562859]; GABARAPL1 (IntAct) [PMID 20562859]; GABARAPL2 (IntAct) [PMID 20562859]; GAN (BioGRID) [PMID 26460568]; GAPDH (IntAct/BioGRID/HPRD) [PMID 15047060, 16263121, 35831314]; GAS7 (IntAct/BioGRID) [PMID 16055720]; GLE1 (BioGRID) [PMID 33961781]; GLYR1 (BioGRID) [PMID 33961781]; GNAI2 (IntAct/HPRD) [PMID 15047060, 16263121]; GNL1 (BioGRID) [PMID 26344197]; GNL2 (BioGRID) [PMID 33961781]; GPATCH4 (BioGRID) [PMID 33961781]; GRSF1 (BioGRID) [PMID 32877691]; GSK3B (BioGRID) [PMID 30711629]; GSPT1 (BioGRID) [PMID 35271311]; GTF3C2 (BioGRID) [PMID 33961781]; GTPBP10 (BioGRID) [PMID 33961781]; GTPBP4 (BioGRID) [PMID 33961781]; GZF1 (BioGRID) [PMID 33961781]; H1-1 (BioGRID) [PMID 33961781]; H1-2 (BioGRID) [PMID 33961781]; H1-4 (BioGRID) [PMID 33961781]; H1-5 (BioGRID) [PMID 33961781]; H2AC11 (BioGRID) [PMID 33961781].
RPLP0 interacts with H2AC13 (BioGRID) [PMID 33961781]; H2AC15 (BioGRID) [PMID 33961781]; H2AC16 (BioGRID) [PMID 33961781]; H2AC17 (BioGRID) [PMID 33961781]; H2AC20 (BioGRID) [PMID 33961781]; H2AC21 (BioGRID) [PMID 33961781]; H2AX (BioGRID) [PMID 33961781]; H2BC10 (IntAct) [PMID 15047060]; H2BC4 (IntAct) [PMID 15047060]; H2BC6 (IntAct) [PMID 15047060]; H2BC7 (IntAct) [PMID 15047060]; H2BC8 (IntAct) [PMID 15047060]; HAUS2 (BioGRID) [PMID 23443559]; HDAC5 (BioGRID) [PMID 21081666]; HDAC6 (BioGRID) [PMID 35676659]; HERC5 (BioGRID) [PMID 33961781]; HEXIM1 (BioGRID) [PMID 29845934]; HMGB1 (IntAct/BioGRID) [PMID 29721183]; HMGB2 (BioGRID) [PMID 35271311]; HNRNPA1 (IntAct/BioGRID) [PMID 15047060, 35831314]; HNRNPA2B1 (IntAct/BioGRID) [PMID 15047060, 35831314]; HNRNPD (IntAct/BioGRID) [PMID 15047060, 35831314]; HNRNPH1 (IntAct) [PMID 15047060]; HNRNPL (BioGRID) [PMID 35831314]; HNRNPM (BioGRID) [PMID 22939629].
RPLP0 interacts with HNRNPR (BioGRID) [PMID 35831314]; HNRNPU (IntAct/BioGRID) [PMID 22939629, 26496610, 35831314]; HP1BP3 (BioGRID) [PMID 33961781]; HSF1 (BioGRID) [PMID 35831314, 36339263]; HSP90AA1 (IntAct/BioGRID) [PMID 15047060, 16263121]; HSP90AB1 (IntAct/BioGRID/HPRD) [PMID 15047060, 16263121]; HSPA1A (BioGRID/HPRD) [PMID 16263121, 35831314]; HSPA1B (BioGRID/HPRD) [PMID 16263121, 35831314]; HSPA7 (BioGRID) [PMID 35831314]; HSPA8 (IntAct/BioGRID) [PMID 15047060, 26344197, 35831314]; HSPD1 (IntAct) [PMID 15047060]; HSPH1 (HPRD) [PMID 16263121]; HTR1A (BioGRID) [PMID 35199941]; HUWE1 (BioGRID) [PMID 25147182]; IARS1 (BioGRID) [PMID 22863883]; IARS2 (HPRD) [PMID 16263121]; IBTK (IntAct/BioGRID) [PMID 26496610]; ICAM1 (BioGRID) [PMID 23463506]; IDH3A (BioGRID) [PMID 26344197]; IFI16 (BioGRID) [PMID 31665637]; IGSF8 (BioGRID) [PMID 23463506]; IKBKG (IntAct) [PMID 14743216]; ILF2 (BioGRID) [PMID 22939629, 35831314]; ILF3 (BioGRID) [PMID 33961781, 35271311, 35831314]; IMP3 (BioGRID) [PMID 33961781].
RPLP0 interacts with IMP4 (BioGRID) [PMID 33961781]; INO80B (BioGRID) [PMID 28561026]; INPPL1 (BioGRID) [PMID 19380743]; IPO8 (BioGRID) [PMID 26344197]; IQGAP1 (BioGRID) [PMID 22863883]; ITFG1 (BioGRID) [PMID 25437307]; ITGA4 (BioGRID) [PMID 22623428]; IVNS1ABP (IntAct) [PMID 26184334]; JDP2 (IntAct) [PMID 18671972]; JUN (IntAct) [PMID 25609649]; KCMF1 (BioGRID) [PMID 29511261]; KIF14 (BioGRID) [PMID 31586073]; KIF20A (BioGRID) [PMID 31586073]; KIF23 (BioGRID) [PMID 31586073]; KIN (BioGRID) [PMID 24140279]; KMT2A (BioGRID) [PMID 33961781]; KMT5A (IntAct/BioGRID) [PMID 24981860]; KNOP1 (BioGRID) [PMID 33961781]; KPNB1 (IntAct) [PMID 15047060]; KRI1 (IntAct/BioGRID) [PMID 16169070, 33961781]; KRR1 (BioGRID) [PMID 33961781]; L1TD1 (IntAct) [PMID 25702638]; LARP1 (BioGRID) [PMID 33961781]; LARP1B (BioGRID) [PMID 33961781]; LARP7 (BioGRID) [PMID 26725010, 29845934, 33961781].
RPLP0 interacts with LARS1 (BioGRID) [PMID 27684187]; LCK (IntAct) [PMID 15047060]; LDHA (HPRD) [PMID 16263121]; LIN28A (IntAct/BioGRID) [PMID 33961781, 34816099]; LINC00632 (BioGRID) [PMID 36527092]; LLPH (BioGRID) [PMID 33961781]; LOXL2 (BioGRID) [PMID 31409639]; LRPPRC (IntAct) [PMID 15047060]; LRRC59 (BioGRID) [PMID 32788342]; LRRFIP1 (BioGRID) [PMID 22863883]; LRRK2 (IntAct) [PMID 24725412, 31046837]; LSM12 (IntAct) [PMID 26184334]; LSM14A (IntAct) [PMID 26184334]; LSM14B (IntAct) [PMID 26184334]; LSM2 (IntAct) [PMID 26184334]; LUC7L (BioGRID) [PMID 33961781]; LYAR (BioGRID) [PMID 33961781]; MACROH2A1 (BioGRID) [PMID 33961781]; MACROH2A2 (IntAct/BioGRID) [PMID 28514442, 33961781]; MAGEB10 (IntAct/BioGRID) [PMID 28514442, 33961781]; MAGEB2 (BioGRID) [PMID 33961781]; MAK16 (BioGRID) [PMID 33961781]; MAP1LC3A (IntAct) [PMID 20562859]; MAP1LC3B (IntAct) [PMID 20562859]; MAP7D1 (BioGRID) [PMID 33961781].
RPLP0 interacts with MAPT (IntAct) [PMID 26269332, 26402096, 35063084]; MARS1 (BioGRID) [PMID 22863883]; MAU2 (BioGRID) [PMID 31010829]; MCM2 (BioGRID) [PMID 25963833]; MDH1 (HPRD) [PMID 16263121]; MEN1 (BioGRID) [PMID 35850772]; MEPCE (BioGRID) [PMID 17643375, 29845934]; METAP2 (BioGRID) [PMID 35271311]; METTL14 (IntAct/BioGRID) [PMID 29507755]; MEX3C (IntAct) [PMID 22863774]; MICALL2 (BioGRID) [PMID 36307841]; MME (IntAct) [PMID 15047060]; MPHOSPH10 (BioGRID) [PMID 33961781]; MRM3 (IntAct/BioGRID) [PMID 28514442]; MRPL27 (BioGRID) [PMID 33961781]; MRPS11 (BioGRID) [PMID 33961781]; MSH2 (BioGRID) [PMID 26344197]; MTDH (IntAct/BioGRID) [PMID 34591612]; MTF1 (BioGRID) [PMID 28416769]; MTHFD1 (BioGRID/HPRD) [PMID 16263121, 26344197]; MYBBP1A (BioGRID) [PMID 33961781]; MYC (BioGRID) [PMID 35013218, 36424410]; MYCN (BioGRID) [PMID 35013218]; MYEF2 (BioGRID) [PMID 33961781]; MYG1 (HPRD) [PMID 16263121].
RPLP0 interacts with MYH9 (HPRD) [PMID 16263121]; MYL12A (IntAct) [PMID 15047060]; MYL6 (IntAct) [PMID 15047060]; NAA40 (BioGRID) [PMID 33916271]; NANS (HPRD) [PMID 16263121]; NAPA (IntAct) [PMID 28877994]; NAPG (IntAct) [PMID 28877994]; NAT10 (BioGRID) [PMID 33961781]; NCAPH (BioGRID) [PMID 35271311]; NCBP1 (IntAct/BioGRID) [PMID 32960270, 35831314]; NCBP2 (IntAct) [PMID 32960270]; NCK1 (IntAct/BioGRID) [PMID 31980649]; NCL (IntAct/BioGRID) [PMID 15047060, 27049334, 33961781, 35831314]; NDN (BioGRID) [PMID 32529326]; NDUFS8 (BioGRID) [PMID 22939629]; NEDD8 (IntAct/BioGRID) [PMID 21145461]; NEIL1 (BioGRID) [PMID 33961781]; NEK2 (BioGRID) [PMID 29863498]; NEPRO (BioGRID) [PMID 33961781]; NFX1 (BioGRID) [PMID 31059266]; NGB (BioGRID) [PMID 31405213]; NGDN (BioGRID) [PMID 33961781]; NIFK (BioGRID) [PMID 33961781]; NIP7 (BioGRID) [PMID 33961781]; NKRF (BioGRID) [PMID 33961781].
RPLP0 interacts with NLRP7 (BioGRID) [PMID 33838681]; NMRAL1 (BioGRID) [PMID 31796584]; NOC2L (BioGRID) [PMID 33961781]; NOC3L (BioGRID) [PMID 26344197, 33961781]; NOL10 (BioGRID) [PMID 33961781]; NOL8 (BioGRID) [PMID 33961781]; NOM1 (IntAct/BioGRID) [PMID 21576267, 33961781]; NOP16 (BioGRID) [PMID 33961781]; NOP2 (BioGRID) [PMID 33961781]; NOP53 (BioGRID) [PMID 33961781]; NOP56 (IntAct/BioGRID) [PMID 26496610]; NPM1 (IntAct/BioGRID) [PMID 15047060, 23402259, 33961781]; NPM3 (BioGRID) [PMID 33961781]; NR2C2 (BioGRID) [PMID 30463901]; NSA2 (BioGRID) [PMID 33961781]; NSD2 (BioGRID) [PMID 24923560, 33961781]; NSRP1 (BioGRID) [PMID 35831314]; NSUN4 (BioGRID) [PMID 33961781]; NTRK1 (BioGRID) [PMID 25921289]; NUDCD2 (BioGRID) [PMID 32665550]; NUMA1 (HPRD) [PMID 16263121]; NUP42 (BioGRID) [PMID 33961781]; NVL (BioGRID) [PMID 33961781]; OASL (BioGRID) [PMID 33961781]; OBSL1 (BioGRID) [PMID 24711643].
RPLP0 interacts with OGT (BioGRID) [PMID 32994395]; OPTN (BioGRID) [PMID 33545068]; OTUD6B (BioGRID) [PMID 36059274]; PA2G4 (IntAct/BioGRID) [PMID 15064750]; PABPC1 (IntAct/BioGRID) [PMID 26184334, 26344197, 35831314]; PABPC3 (IntAct) [PMID 26184334]; PABPC4 (BioGRID) [PMID 35831314]; PABPN1 (BioGRID) [PMID 35831314]; PAFAH1B2 (IntAct/BioGRID/HPRD) [PMID 16169070]; PAK1IP1 (BioGRID) [PMID 33961781]; PAK4 (IntAct) [PMID 29100370]; PAN2 (BioGRID) [PMID 23398456]; PARP1 (BioGRID) [PMID 35013556]; PATL1 (IntAct) [PMID 26184334]; PATZ1 (BioGRID) [PMID 33961781]; PBRM1 (BioGRID) [PMID 33961781]; PCBP1 (BioGRID) [PMID 27684187]; PCDH7 (BioGRID) [PMID 36762613]; PCK1 (BioGRID) [PMID 21726808]; PDCD11 (BioGRID) [PMID 33961781]; PDZD8 (BioGRID) [PMID 35271311]; PELP1 (BioGRID) [PMID 33961781]; PGK1 (HPRD) [PMID 16263121]; PGR (IntAct) [PMID 33846359]; PHB1 (IntAct/BioGRID) [PMID 15047060, 27025967].
RPLP0 interacts with PHF6 (BioGRID) [PMID 22720776]; PHGDH (IntAct) [PMID 28877994]; PIH1D1 (BioGRID) [PMID 28515276]; PIK3C2A (BioGRID) [PMID 26344197]; PKM (HPRD) [PMID 16263121]; PLCH1 (BioGRID) [PMID 33961781]; PLEKHA2 (BioGRID) [PMID 19786618]; PLEKHA4 (BioGRID) [PMID 31091453]; PLEKHA7 (IntAct) [PMID 28877994]; PNMA8A (BioGRID) [PMID 33961781]; POP1 (BioGRID) [PMID 33961781]; PPAN (BioGRID) [PMID 33961781]; PPIE (BioGRID) [PMID 27684187]; PPM1A (IntAct/BioGRID) [PMID 21988832]; PPP1CA (BioGRID) [PMID 29669786]; PPP2R2B (IntAct) [PMID 19156129]; PPT1 (BioGRID) [PMID 26217791]; PRC1 (BioGRID) [PMID 31586073]; PRDM10 (BioGRID) [PMID 33961781]; PRDM15 (BioGRID) [PMID 33961781]; PRKDC (HPRD) [PMID 16263121]; PRKN (IntAct/BioGRID) [PMID 24244333, 25959826, 32929329, 35256949, 35509820]; PRKRA (BioGRID) [PMID 33961781]; PRMT1 (BioGRID) [PMID 34728620]; PRNP (BioGRID) [PMID 36543142].
RPLP0 interacts with PRP4K (BioGRID) [PMID 33961781]; PRPF40A (BioGRID) [PMID 16055720]; PRPF8 (BioGRID) [PMID 26344197, 28515276]; PSAT1 (HPRD) [PMID 16263121]; PSMB5 (HPRD) [PMID 16263121]; PSPC1 (BioGRID) [PMID 35271311]; PTEN (BioGRID) [PMID 26561776]; PUM3 (BioGRID) [PMID 33961781]; PURA (BioGRID) [PMID 33961781]; PURB (BioGRID) [PMID 33961781]; PURG (BioGRID) [PMID 33961781]; PXN (BIND) [PMID 15163412]; QARS1 (BioGRID) [PMID 22863883]; RAB5A (IntAct/BioGRID) [PMID 31980649]; RACK1 (IntAct/BioGRID) [PMID 15047060, 26344197, 35271311]; RAN (IntAct) [PMID 15047060]; RANBP2 (BioGRID) [PMID 26344197]; RARA (BioGRID) [PMID 23402259, 33961781]; RARS1 (BioGRID) [PMID 22863883]; RBBP4 (BioGRID) [PMID 26344197]; RBM19 (BioGRID) [PMID 33961781]; RBM28 (BioGRID) [PMID 33961781]; RBM34 (IntAct/BioGRID) [PMID 28514442, 33961781]; RBM39 (BioGRID) [PMID 28302793, 35271311]; RBM4 (BioGRID) [PMID 33961781].
RPLP0 interacts with RBM42 (BioGRID) [PMID 35271311]; RBM45 (IntAct/BioGRID) [PMID 26979993]; RBM4B (BioGRID) [PMID 33961781]; RBM8A (BioGRID) [PMID 35271311]; RC3H1 (BioGRID) [PMID 30209976]; RC3H2 (BioGRID) [PMID 30209976]; RECQL4 (BioGRID) [PMID 29229926, 34921745]; REPIN1 (BioGRID) [PMID 33961781]; REST (BioGRID) [PMID 27976729]; REXO4 (BioGRID) [PMID 33961781]; RIN3 (BioGRID) [PMID 32552912]; RIOK1 (BioGRID) [PMID 21081503]; RIOX1 (BioGRID) [PMID 33961781]; RNF113A (BioGRID) [PMID 35819319]; RNF2 (IntAct/BioGRID) [PMID 26496610]; RNF8 (BioGRID) [PMID 35831895]; RO60 (BioGRID) [PMID 35831314]; RPA1 (BioGRID) [PMID 24332808]; RPA2 (BioGRID) [PMID 24332808]; RPA3 (BioGRID) [PMID 24332808]; RPF1 (BioGRID) [PMID 33961781]; RPF2 (BioGRID) [PMID 33961781]; RPL10 (IntAct/BioGRID) [PMID 26344197, 26496610, 33961781]; RPL10A (BioGRID) [PMID 22939629, 26344197, 33961781, 35831314]; RPL10L (BioGRID) [PMID 22939629, 26344197].
RPLP0 interacts with RPL11 (IntAct/BioGRID) [PMID 15047060, 22939629, 26344197, 33961781, 35271311, 35831314]; RPL12 (BioGRID) [PMID 26344197, 33961781, 35831314]; RPL13 (BioGRID) [PMID 22863883, 22939629, 26344197, 33961781, 35831314]; RPL13A (BioGRID) [PMID 26344197, 33961781]; RPL14 (BioGRID) [PMID 22939629, 26344197, 33961781]; RPL15 (BioGRID) [PMID 22863883, 26344197, 33961781]; RPL17 (BioGRID) [PMID 22939629, 33961781, 35831314]; RPL18 (IntAct/BioGRID) [PMID 15047060, 22863883, 22939629, 26344197, 33961781]; RPL18A (BioGRID) [PMID 22939629, 26344197, 33961781]; RPL19 (BioGRID) [PMID 22863883, 22939629, 26344197, 33961781, 35271311]; RPL21 (BioGRID) [PMID 22863883, 22939629, 26344197]; RPL22 (IntAct/BioGRID) [PMID 15047060, 22939629, 26344197, 35831314]; RPL23 (BioGRID) [PMID 22939629, 26344197, 35831314]; RPL23A (BioGRID) [PMID 22863883, 22939629, 26344197, 33961781, 35831314]; RPL24 (BioGRID) [PMID 22863883, 26344197, 33961781, 35831314]; RPL26 (BioGRID) [PMID 26344197, 33961781]; RPL26L1 (BioGRID) [PMID 33961781]; RPL27 (BioGRID) [PMID 26344197, 35831314]; RPL27A (BioGRID) [PMID 26344197, 33961781]; RPL28 (IntAct/BioGRID) [PMID 26344197, 28514442, 33961781]; RPL29 (BioGRID) [PMID 35831314]; RPL3 (BioGRID) [PMID 22939629, 26344197, 33961781]; RPL30 (IntAct/BioGRID) [PMID 22939629, 26344197, 28514442, 33961781, 35831314]; RPL31 (BioGRID) [PMID 22939629, 26344197, 35831314]; RPL32 (BioGRID) [PMID 26344197].